Organism: Mus musculus
Source: UniBind robust binding sites (part 5 of 5)
Method: ChIP-seq peaks with a well-placed motif match, within 1000 bases of a transcription start site; from most of the collection's experiments

Genes with a site, most supported first, continued:
Msh5 Lst1 Trim39 ENSMUSG00000106106 ENSMUSG00000118642 Pla2g7 Spats1 Tjap1 Dnph1 Satb1 Chaf1a Kdm4b Mllt1 Dreh Ppp4r1 Gm20703 Gm9320 Spdyaos Memo1 Cebpzos Map4k3 ENSMUSG00000054957 Gm18832 Mcfd2 Msh2
ENSMUSG00000092549 Usp14 Rbbp8 Gm50069 Rnf138 ENSMUSG00000097363 Reep5 Pkd2l2 Cdc25c ENSMUSG00000097755 Gm36989 Spata24 Gm50318 Sra1 Pcdhgc3 Fgf1 Ticam2 Commd10 ENSMUSG00000117588 Dmxl1 Marchf3 Cd74 Tcof1 Ppargc1b Cep192
4930549G23Rik Mc5r ENSMUSG00000118004 Katnal2 Rbfa Ctdp1 Nfatc1 Socs6 Cpt1a Rps6kb2 Clcf1 Kdm2a Ccs Ccdc87 B4gat1 Gm50388 Brms1 LOC132660285 4930481A15Rik ENSMUSG00000043488 Neat1 ENSMUSG00000098986 Znhit2 Tm7sf2 Cdc42bpg
Rps6ka4 Dnajc4 ENSMUSG00000064032 Syt7 Tmem216 Ddb1 Tkfc Gm336 Ms4a4c Gm38275 Oosp2 Dtx4 Glyat Tle4 Cep78 C130060C02Rik Gna14 ENSMUSG00000092617 Plpp6 Ak3 Ranbp6 Ankrd22 Gm50173 Hectd2 Gm38345
Ccnj Arhgap19 Ankrd2 Pyroxd2 Got1 4933403J19Rik Bloc1s2 Ndufb8 Trim8 Cnnm2 Slk Mir8090 Cfap58 Fhip2a B230217O12Rik Pdzd8 ENSMUSG00000053117 Prdx3 Fam107b Sec61a2 ENSMUSG00000085818 Usp6nl ENSMUSG00000118578 Gm37343 E030013I19Rik
Tmem236 ENSMUSG00000086340 Otud1 Arhgap21 Ehmt1 Zmynd19 Tprn Npdc1 Surf4 Stkld1 Cacfd1 AA645442 ENSMUSG00000076364 Olfm1 Gm13393 Slc27a4 Abl1 Gm13427 LOC139307843 St6galnac4 Ttc16 Ptrh1 Stxbp1 Slc2a8 Zbtb34
Glt6d2 Ptgs1 ENSMUSG00000098320 Acvr2a Arl5a A430018G15Rik Acvr1 Upp2 Pkp4 Ccdc148 ENSMUSG00000088340 Ttc21b Spc25 Fastkd1 ENSMUSG00000085439 Ola1 Agps Ttn ENSMUSG00000081801 Or4c116 Nr1h3 Ckap5 Prdm11 A930018P22Rik ENSMUSG00000077236
Rcn1 Nutm1 Disp2 Trp53bp1 Ppip5k1 Itpripl1 Adra2b Kcnip3 ENSMUSG00000093203 ENSMUSG00000087151 Nop56 Spef1 Cdc25b Rassf2 ENSMUSG00000082313 Entpd6 Nanp Foxs1 Ttll9 Pxmp4 Procr Ndrg3 Src Lbp Ppp1r16b
Zhx3 Chd6 Gm45447 Pkig Dnttip1 Wfdc3 Gm11461 ENSMUSG00000085914 Gm20431 Peds1 Cebpb Prelid3b Gm14325 Taf4 4921531C22Rik Cables2 Fndc11 Tcea2 Il7 Fabp12 Gm37836 Pde7a Gm43672 Gnb4 Ndufc1
Gm10293 Cog6 Gm42608 Gm37776 Rapgef2 ENSMUSG00000103261 Mnd1 Trim2 Cd1d2 Mef2d Glmp ENSMUSG00000105204 Thbs3 Slc50a1 Gm22642 Gm24608 Mir7669 Ecm1 Nudt17 Fmo5 Tent5c Man1a2 Gm43467 Dennd2c Gm43848
Dennd2d ENSMUSG00000106426 Wdr47 Abcd3 Usp53 Metap1 Rap1gds1 Pdlim5 9530052C20Rik ENSMUSG00000106361 4930555A03Rik Ankrd13c Fam110b Nsmaf ENSMUSG00000092724 Ndufaf6 ENSMUSG00000080663 Rbm12b2 Ggh Nkain3 Bach2 ENSMUSG00000094959 ENSMUSG00000095871 Mir5123 B4galt1
Fbxo10 Xpa Fktn Tmem38b Klf4 Musk Ugcg E130308A19Rik Orm1 Whrn Ccdc171 ENSMUSG00000094498 Gm13283 Gm12681 E130102H24Rik Osbpl9 Rnf11 Tesk2 Rnf220 Eri3 St3gal3 Mycbp Inpp5b Gnl2 Meaf6
Gm12932 Map7d1 5730409E04Rik Zmym4 ENSMUSG00000087575 Iqcc Spocd1 ENSMUSG00000083368 Gmeb1 Snora44 ENSMUSG00000064949 ENSMUSG00000080615 Sesn2 Atp5if1 Gm12999 Xkr8 Gm29942 Ifnlr1 Zbtb40 Gm52956 ENSMUSG00000086159 Epha2 ENSMUSG00000048406 Ddi2 Gm13059
Plod1 2510039O18Rik Gm13209 Kif1b Gm13065 Errfi1 1700045H11Rik Plekhg5 Nphp4 Wrap73 Pank4 Gnb1 Fndc10 Mterf1a Cdk14 ENSMUSG00000086528 Gm37153 Speer4cos Rsbn1l A630072M18Rik Gm43058 Klhl7 Agap3 ENSMUSG00000104190 Mpv17
Gm43312 Nicol1 Grpel1 2210406O10Rik Tada2b Cfap184 Wfs1 Gm16014 Tapt1 Gm42984 Pi4k2b Stim2 Arap2 Gm42565 Klhl5 Ube2k ENSMUSG00000106978 Gm43772 ENSMUSG00000084544 ENSMUSG00000106837 ENSMUSG00000107291 Gnpda2 Gm42569 Dcun1d4 Fip1l1
Chic2 Gm18593 Srp72 Rest Gm34648 Gm43039 Uso1 Stbd1 Gm24623 ENSMUSG00000105801 Antxr2 Gm42759 Abraxas1 Gm43514 1700016H13Rik Mir5619 Abcg3 Gm26692 ENSMUSG00000105421 Gm9850 Gm18594 Ttc28 Gm42778 Cryba4 Fam222a
Sirt4 Rab35 1110006O24Rik Pebp1 Naa25 Erp29 Atp2a2 A930024E05Rik 4932422M17Rik Mphosph9 Mtrfr Glt1d1 Stx2 Mmp17 Gm50474 Hip1 Sh2b2 ENSMUSG00000106237 ENSMUSG00000106478 ENSMUSG00000106435 Mblac1 Gpc2 Stag3 Gm43720 Get4
Chst12 Foxk1 Radil Zfp316 BC030343 Mir7039 Smurf1 Slc46a3 Pds5b Coxfa4 Samtor Cav2 Met Hilpda Strip2 Trim24 Mir7670 1700025N23Rik Rab19 Tas2r144 Zfp282 Zfp956 ENSMUSG00000092928 Zfp746 Gimap6
ENSMUSG00000107574 Tmem176a Tmem176b Osbpl3 Gm26289 Cycs 5430402O13Rik Hoxa1 Hotairm1 ENSMUSG00000098537 Gm15573 Vamp5 Kcmf1 Tmsb10 A430078I02Rik Aak1 2610306M01Rik Gm45140 Fgd5 Arl6ip5 Rpusd3 Brk1 Vhl Gm17482 Tsen2
Washc2 9530062K07Rik Zfp422 Zfp637 ENSMUSG00000093105 Erc1 Il17ra Aicda Atn1 Gm45234 Tigar ENSMUSG00000106843 ENSMUSG00000056771 Foxm1 Rhno1 Klra5 Ybx3 Bcl2l14 ENSMUSG00000108196 Dusp16 Cdkn1b Cmas Gm44086 Klhl42 Gm18973
Zfp784 Zfp580 Zfp954 Gm44697 Zfp329 Zfp324 Arhgap35 Slc1a5 Prkd2 Gng8 ENSMUSG00000108671 Irf2bp1 ENSMUSG00000089636 Gm23099 Kcnn4 Irgc Phldb3 Dedd2 ENSMUSG00000108523 Gm29763 Blvrb Zfp974 Actn4 Mir9769 Usf2
Gm44836 ENSMUSG00000108333 Rhpn2 Ankrd27 Rgs9bp Ccne1 Gm44573 Siglece Shank1 Med25 Slc6a21 Bcat2 Gm45628 Misfa ENSMUSG00000094218 Nsmce3 Lysmd4 1700112J16Rik A730056A06Rik Gm44734 Abhd2 ENSMUSG00000108387 Pex11a Wdr93 Wdr73
Zfp592 Ndufs6b Gm45845 ENSMUSG00000109341 2610206C17Rik Gm33882 Xrra1 Spcs2 Rnf169 ENSMUSG00000110239 Inppl1 Trim68 Or51a10 Or2ag2b ENSMUSG00000109861 Ppfibp2 Nlrp10 Akip1 Rnf141 Gm45614 A730082K24Rik Ldaf1 ENSMUSG00000109445 Gga2 Prkcb
Rbbp6 ENSMUSG00000108452 Gm22809 Itgax Gm4275 Tacc2 Fgfr2 Ctbp2 Dhx32 Fank1 Gm45439 Bnip3 Gm16201 Paox Urah Nlrp6 Tmem80 Deaf1 Cracr2b Polr2l Lsp1 Tspan32os Kcnq1ot1 Tnfrsf22 Ppfia1
Rab20 ENSMUSG00000096957 ENSMUSG00000081951 Upf3a Angpt2 Vdac3 Ikbkb Ap3m2 Tacc1 Kcnu1 Purg Prag1 Slc25a4 Gm45253 Acsl1 2500002B13Rik ENSMUSG00000110157 Gm15656 Sugp1 Mau2 Nr2c2ap Upf1 Fkbp8 Pgpep1 Ushbp1
Ccdc194 B3gnt3 Gm45286 Gm45435 Inpp4b Cacna1a G430095P16Rik ENSMUSG00000074178 ENSMUSG00000109755 Crnde Amfr ENSMUSG00000110710 Kifc3 Rrad Phaf1 Zdhhc1 Agrp Gm45752 Pla2g15 Slc7a6 Utp4 Chtf8 Derpc Wwp2 St3gal2
ENSMUSG00000084808 Syce1l Cdyl2 Mphosph6 ENSMUSG00000074065 Cox4i1 Emc8 Gm27021 ENSMUSG00000110631 Zfpm1 Aprt Mc1r Pgbd5 Gm10718 Gm16302 S1pr2 Atg4d Ap1m2 Gm39302 Spc24 Rab3d Acp5 Pigyl Aplp2 Nfrkb
Gm39317 Ets1 ENSMUSG00000110774 Tmem218 Gm48129 Sc5d Rnf26 Gm26737 Gm49380 Gm47204 Kmt2a ENSMUSG00000110773 Rexo2 Gm5617 Rbm7 Bco2 Tex12 Zc3h12c 4930550C14Rik Scaper Gm7435 Fam219b ENSMUSG00000097445 Uaca Glce
Mir5133 Tipin Aph1b ENSMUSG00000086399 Rab27a Gnb5 ENSMUSG00000111348 Gm48677 ENSMUSG00000098888 Gclc ENSMUSG00000111827 Hmgn3 Gm29054 Lca5 Gm39388 Dop1a Plscr2 Tfdp2 ENSMUSG00000100522 Rasa2 Pxylp1 Spsb4 Faim Gm37953 Pik3r4
Wdr82 Alas1 Gm33564 Dusp7 Abhd14a Tex264 Gnai2 ENSMUSG00000088955 Amigo3 Gm24259 Uqcrc1 ENSMUSG00000025646 Mir8107 Ltf Mlh1 Epm2aip1 Gm47950 Dync1li1 Gm45897 Slc22a14 Exog 4930516B21Rik 1700020M21Rik Tmem42 Gm9856
Gm49323 Tbc1d25 Mid1ip1 Fundc1 Jade3 Slc25a43 Septin6 C1galt1c1 Slc25a14 Haus7 Mecp2 Fam50a Mpp1 Mtcp1 Brcc3 Cmc4 Pcyt1b Maged1 ENSMUSG00000081796 Arhgef9 Foxo4 Pin4 Hdac8 Mir421 Mir374b
Mir374c Armcx3 Tceal8 Fam199x Tbc1d8b Tsc22d3 Gnl3l Tspyl2 Adgrg2 Cdkl5 Gm15201 Gemin8 Gm15232 Asmt Gm37277 Rgs20 Gdap1 Efhc1 Gsta3 Kcnq5 Smap1 Rab23 Bag2 Zap70 Tbc1d8
Creg2 ENSMUSG00000097083 ENSMUSG00000102985 Il1rl1 ENSMUSG00000041878 Gm26352 Gm28906 Gm28151 Slc39a10 ENSMUSG00000099135 Gm8419 Mfsd6 Gm16107 Mir7681 Pgap1 Als2 Cdk15 Map2 Gm29114 Tmem169 Pecr Tns1 Rufy4 Abcb6 ENSMUSG00000099204
Dnajb2 Gm28294 Ptprn Ap1s3 Gm38062 Gm47955 9930111H07Rik Itm2c B3gnt7 Gm28626 Gm45908 Dis3l2 Gm37541 Mroh2a Gm29336 Scly Ift54 Ankmy1 Farp2 ENSMUSG00000089169 ENSMUSG00000103348 Tmem37 ENSMUSG00000083582 ENSMUSG00000081130 Gm38026
Gm25384 Gm29597 Gm29599 ENSMUSG00000086825 Cd55 ENSMUSG00000085526 Eif2d ENSMUSG00000088779 Tmcc2 Gm38140 Tmem183a Klhl12 Gm37935 Elf3 Kif21b Gm15850 Inava ENSMUSG00000102277 ENSMUSG00000101793 Gm37101 ENSMUSG00000103152 2310009B15Rik Gm37423 Gm25663 Rgs2
Gm7266 Lamc1 ENSMUSG00000093286 Qsox1 Cryzl2 Rabgap1l Gm24988 Tnfsf18 ENSMUSG00000040323 Fasl Slc19a2 Atp1b1 Gm32569 Xcl1 1700029M03Rik Mpzl1 Gm18407 Gm16565 ENSMUSG00000102363 Gm37469 Fam78b Gm16701 ENSMUSG00000102909 ENSMUSG00000095752 Hsd17b7
3110045C21Rik Gm26110 Usp21 Pfdn2 Nit1 ENSMUSG00000059058 Gm37145 Or6k6 Gm37463 Zbtb18 Gm37306 Hnrnpu Sccpdh Mixl1 Gm38293 ENSMUSG00000081214 Lbr Hlx Bpnt1 Kctd3 Slc30a1 1700034H15Rik Rcor3 Lamb3 4930503O07Rik
ENSMUSG00000103867 Akap12 Ppil4 Stxbp5 Gm48324 Epm2a Gm32172 Gm47710 Gm48483 ENSMUSG00000110958 Map7 Gm48651 Gm33619 ENSMUSG00000097295 Gm10825 Samd3 Gm48232 Gm48172 Gm48486 Gm31992 Smpd2 Ppil6 Gm47927 Cep85l Gm47641
ENSMUSG00000093406 Gm53043 Adamts14 Prf1 Gm48086 Srgn Rufy2 Dnajc12 Rtkn2 A930033H14Rik Cisd1 Ggt5 Gstt1 Mif Derl3 Zfp280b Dip2a Lss Cfap410 ENSMUSG00000055704 Wdr18 Gpx4 Cbarp Pwwp3a Adamtsl5
Mbd3 ENSMUSG00000089228 Mir5615-2 Nfic Tle5 Ankrd24 ENSMUSG00000112110 Fhl4 Tmem263 Abtb3 ENSMUSG00000112479 Gm5174 ENSMUSG00000056366 Cfap54 Snrpf 4933408J17Rik Gm16155 Mir7211 Gm49167 2310039L15Rik Gm47667 ENSMUSG00000094249 Gm8601 Gm48521 ENSMUSG00000111981
Gm18409 Kitl Gm35722 Gm15666 E2f7 Csrp2 Nap1l1 Gm28592 ENSMUSG00000112722 Cnot2 Gm31593 Cpsf6 ENSMUSG00000112711 Ifng Gm49751 Gm48435 Gm47862 Stac3 Prim1 Snord59a Erbb3 Tespa1 Gm31793 ENSMUSG00000084211 4921536K21Rik
Dusp18 Castor1 Lif Gm11963 Zpbp 8430419K02Rik ENSMUSG00000083792 Gm12042 Gm12052 Sanbr Gm12062 Stc2 Cpeb4 Ubtd2 ENSMUSG00000045877 Cyfip2 Garin3 Rnf130 ENSMUSG00000082545 Gm12660 N4bp3 D930048N14Rik Shroom1 Gm74490 Kif3a
A430108G06Rik P4ha2 Slc36a1 ENSMUSG00000081107 Zfp692 H2bc27 Mprip Rai1 Sack1g Gm12273 Cenpv Pmp22 Hs3st3b1 Map2k4 Ccdc42 Ccdc42os Slc25a35 Tmem107 Vamp2 Kdm6bos ENSMUSG00000083485 Zbtb4 Plscr3 Acadvl Dlg4
Cxcl16 Zmynd15 Kif1c Inca1 Gm12320 Rabep1 Atp2a3 P2rx1 Rpa1 Smyd4 Scarf1 Mir3971 ENSMUSG00000085088 Rflnb Tlcd3a Nxn Gm12341 Gm10277 Traf4 Bltp2 Gm11192 Rskr AU040972 Adap2 Cdk5r1
ENSMUSG00000111713 Slfn1 ENSMUSG00000081449 Synrg Lhx1 Mir21a Ypel2 Mpo ENSMUSG00000018378 Dgke ENSMUSG00000085798 Hlf B230206L02Rik Tob1 Abcc3 Phospho1 Gm11531 Npepps Krtap4-25 P3h4 Klhl10 Nt5c3b Klhl11 Kcnh4 Gm20659
Itga2b Fmnl1 Gm22000 Icam2 1810010H24Rik Helz ENSMUSG00000059706 Gm11697 Abca8a Dnai2 Rab37 Trim80 Llgl2 Rnf157 Ube2o ENSMUSG00000078586 Gm34418 Afmid Tk1 ENSMUSG00000085434 ENSMUSG00000088119 Timp2 Cep131 ENSMUSG00000053613 Foxk2
ENSMUSG00000118499 Dtnb Ubxn2a ENSMUSG00000112694 Sdc1 Trib2 ENSMUSG00000097580 Gm36372 Lpin1 Cimip5 ENSMUSG00000113093 Iah1 ENSMUSG00000066553 Gm48896 Eipr1 Polr1f Immp2l Arhgap5 Egln3 Snx6 ENSMUSG00000113209 Aldoart2 Gm22973 5830428M24Rik L2hgdh
Dmac2l Sav1 Gm11042 ENSMUSG00000113031 Mir5135 Gm47767 Gm47766 Susd6 Gm47941 Dcaf4 Gm29361 Pnma1 Entpd5 Bbof1 Gm26531 Tmed8 Samd15 ENSMUSG00000086689 Gm8378 Kcnk10 4930474N09Rik Lgmn Ppp4r4 Gm56487 Gm24334
Mir3069 Ccdc85c Cyp46a1 Mir345 Ankrd9 Gm48248 Ckb Gm15996 Zfyve21 Xrcc3 Ppp1r13b Inf2 Siva1 Mir6939 Zbtb42 Cdca4 Gpr132 Gm47474 Nudt14 Btbd6 Ighv14-3 ENSMUSG00000104422 ENSMUSG00000104452 ENSMUSG00000099299 ENSMUSG00000104593
ENSMUSG00000076731 Ighv8-13 ENSMUSG00000096020 Gm5034 Dync2i1 ENSMUSG00000101814 Akr1c20 Zmynd11 Chrm3 Mtr Gpr137b-ps A530046M15Rik ENSMUSG00000113432 Trgj1 Sfrp4 Gm19154 Gpr141 Pgbd1 ENSMUSG00000085788 H2ac14-ps H2bc14 H1f5 H4c17 ENSMUSG00000105256 H4c18
ENSMUSG00000106440 Prss16 Gm11290 ENSMUSG00000105109 H2ac4 ENSMUSG00000106203 H1f1 Gm22013 Gm22358 Mrs2 Mboat1 Gm22330 Gm11382 Serpinb9b Pxdc1 Gm15908 Gm48706 Nrn1 F13a1 Gm47711 Gm47731 ENSMUSG00000100022 ENSMUSG00000114491 Gm35160 ENSMUSG00000114662
Gm15809 ENSMUSG00000113458 Dtnbp1 Ptpdc1 Rpl17-ps6 Card19 Iars1 Rab24 ENSMUSG00000098328 1700066J03Rik Kif27 Gm47918 ENSMUSG00000114526 Ctla2a Gm49391 ENSMUSG00000096212 ENSMUSG00000113626 Gm49359 Zfp934 Gm47424 Prxl2c Gm49230 Zfp459 ENSMUSG00000052909 Ice1
Slc12a7 ENSMUSG00000090004 Pcsk1 ENSMUSG00000114125 Gm37641 Vcan A630019I02Rik Gm48102 Zbed3 F2rl2 Gm48138 2310020H05Rik Kdg4 Gm47533 Rgs7bp Gapt Gm15322 ENSMUSG00000086092 Mir449a Mir449b Itga1 Gm49395 Nim1k ENSMUSG00000114375 ENSMUSG00000114586
Ngly1 Vcl ENSMUSG00000088456 Zcchc24 Tasor Gm47414 Dnah1 Gm49217 Hacl1 Btd Gm49387 Gm49030 Mapk8 ENSMUSG00000115007 Gm49032 Gpr15lg Gm49101 Ddhd1 Mir5131 Gm49004 Atg14 Ang2 Rnase2a ENSMUSG00000064742 Ppp1r3e
Cmtm5 Pck2 Dhrs1 Nop9 Gzmb Xpo4 Spata13 Vmn1r-ps136 Defb30 Neil2 Xkr6 Prss52 4930471C04Rik Gm48449 Esco2 Egr3 Slc39a14 Gm41206 ENSMUSG00000115085 4930431P22Rik ENSMUSG00000115637 Rgcc Gm49199 ENSMUSG00000096444 Bora
Mzt1 ENSMUSG00000115762 Slain1 ENSMUSG00000093192 Mir17 Gpc5 Cldn10 Dnajc21 Zfr Mtmr12 ENSMUSG00000115355 ENSMUSG00000115554 Ank Otulinl ENSMUSG00000115161 Marchf6 Ankrd46 Gm49262 Fzd6 ENSMUSG00000097875 Rims2 Gm25093 Sntb1 Tmem65 Mtss1
Sqle Gm41336 ENSMUSG00000093695 Peg13 Gm24787 Dennd3 Zfp41 ENSMUSG00000099034 Pycr3 ENSMUSG00000115946 Dgat1 Zfp251 Il2rb Gm10863 Gm16575 Cbx7 Pdgfb Gm29019 Ttll1 ENSMUSG00000115925 Parvb Atxn10 Gm49539 Gramd4 Cerk
Brd1 Selenoo Arsa Yaf2 Rpap3 Slc48a1 Fkbp11 C1ql4 Spats2 Gm16537 Lima1 Atf1 Slc11a2 Acvrl1 Acvr1b Gm49499 Itgb7 Npff Hoxc5 Itga5 Gm37322 Mefv Crebbp Nudt16l1 Gm16861
Rogdi Alg1 ENSMUSG00000087384 Tnfrsf17 Hic2 Gm49573 Dgcr8 Septin5 Gm49601 2510002D24Rik Gm28539 Klhl6 Cyp2ab1 ENSMUSG00000077239 Clcn2 2510009E07Rik Liph Gm31814 Mir28a AU015336 Atp13a3 Gm15729 Tm4sf19 Lmln Cstdc4
ENSMUSG00000096823 Gm49653 ENSMUSG00000089118 Iqcb1 Tigit Boc ENSMUSG00000097896 Gm49579 Gm37458 St3gal6 Gm20942 1700022E09Rik ENSMUSG00000116811 Gm37063 ENSMUSG00000083226 Gm15965 ENSMUSG00000087354 Gm7860 Dnajc28 Erg Lca5l ENSMUSG00000116838 Dynlt1a ENSMUSG00000096780 Acat3
Phf10 Gm6686 ENSMUSG00000096849 Zfp944 Zfp758 ENSMUSG00000098164 Kremen2 Gm25092 ENSMUSG00000095266 Tbc1d24 Pkd1 Noxo1 Gfer Ndufb10 Gm50022 Telo2 Ccdc154 Gm16278 Tcp11 Gm50238 ENSMUSG00000066170 ENSMUSG00000097714 Tbc1d22b Tmem217 Tmem217b
Gm28052 Slc37a1 ENSMUSG00000118295 Gm50108 Sik1 Ephx3 Pglyrp2 Zfp799 Cd320 ENSMUSG00000092512 AA388235 Ring1 Mir219a-1 Gm26940 Mir219c Hsd17b8 Pbx2 Sapcd1 Clic1 ENSMUSG00000096022 Mir6973a Lta Mir6974 Gm16181 Mir6975
Tubb5 2310061I04Rik Gm16279 Mir1894 Gabbr1 9130008F23Rik ENSMUSG00000073394 ENSMUSG00000117287 Zfp318 Ppp2r5d ENSMUSG00000096361 Usp49 Gm49893 Gm52954 Plcl2 Zfp119b Ptprs Alkbh7 Trip10 Fbxl17 Zbtb14 Gm38220 Togaram2 Xdh Gm31328
Gm37555 Gm49985 Arhgef33 Gm10190 Eml4 Mta3 ENSMUSG00000117442 Gm19696 Gm4832 Gm34804 Gm50078 Ttc39c Gm50063 Cabyr ENSMUSG00000117536 Kctd1 Rnf125 ENSMUSG00000086287 ENSMUSG00000117638 Wdr33 ENSMUSG00000097413 ENSMUSG00000088059 Snhg4 Cxxc5 ENSMUSG00000100320
Pura Cystm1 Hbegf ENSMUSG00000085172 ENSMUSG00000103081 Gm29994 Ndfip1 Spry4 ENSMUSG00000118257 Gm15334 ENSMUSG00000118117 Ythdc2 1700065O20Rik Hsd17b4 Lox Csnk1g3 Gm33732 Slc12a2 Mir378a Gm46637 Lncbate10 Pcyox1l ENSMUSG00000114210 Gm50368 Gm50228
Gm50118 Pmaip1 Impa2 Afg3l2 Spire1 Psmg2 Cep76 Smad4 Lipg Naa12 Txnl4a Gm50211 ENSMUSG00000118060 Tshz1 Ptgr3 ENSMUSG00000089744 ENSMUSG00000082848 Gm50327 Tmem134 ENSMUSG00000117873 Ssh3 Lrfn4 Npas4 Pacs1 Snx32
Kcnk7 ENSMUSG00000098865 ENSMUSG00000098974 Cdc42ep2 Gm50198 Macrod1 Spindoc ENSMUSG00000099923 ENSMUSG00000118280 Tmem223 Gm50321 Fth1 Fads2 Myrf Pepf Ms4a20 Ms4a1 Ms4a4b Gm16274 ENSMUSG00000086213 Gm17068 Foxb2 Fxn Pip5k1b ENSMUSG00000117979
Gm9895 Ric1 A930007I19Rik Papss2 Ch25h Gm26902 Pank1 Ankrd1 A330032B11Rik 1700122C19Rik Slc35g1 Gm46644 Gm16541 Entpd7 Gm50334 Gm50337 Lzts2 Psd Sh3pxd2a 1700001K23Rik Gm36339 Gm16299 ENSMUSG00000099746 Ablim1 4930449E18Rik
Mir3086 ENSMUSG00000110210 Meig1 Sephs1 A230108P19Rik Gata3 Sfmbt2 ENSMUSG00000102196 Pter Gm13320 Bmi1 ENSMUSG00000091457 Gm13375 Gad2 Nsmf ENSMUSG00000092845 Gm53031 Abca2 ENSMUSG00000083043 Tmem141 Fcna Bmyc Camsap1 Ubac1 Lhx3
Snapc4 Gm13563 Brd3 Ntng2 6530402F18Rik Nup188 Dolk Sh3glb2 Ntmt1 Fnbp1 Qrfp Aif1l Prrc2b Eeig1 Sh2d3c Cfap157 Garnl3 ENSMUSG00000085087 Ralgps1 Gsn Stom ENSMUSG00000098367 Gm13495 Rif1 Gm13572
Pla2r1 ENSMUSG00000109667 Bbs5 Klhl23 Metap1d Gm13664 Nfe2l2 E030042O20Rik Gm13656 Fkbp7 Gm13943 Gm13684 Btbd18 Rtn4rl2 Aplnr Ptpmt1 ENSMUSG00000091037 Gm23390 Mir6999 Trp53i11 Mir7001 Ext2 Alkbh3os1 Ldlrad3 Cat
Abtb2 ENSMUSG00000076234 Pax6 Slc12a6 Rasgrp1 Plcb2 Inafm2 Bahd1 Ccdc32 Gchfr Itpka Snap23 Cdan1 Map1a ENSMUSG00000087017 Myef2 Astl Nphp1 Gm14029 Snord110 Ptpra Slc23a2 Gm14051 Chgb Plcb1
Macrod2 Flrt3 Gm11673 Dstn Napb Srxn1 Sox12 6820408C15Rik Zcchc3 Xkr7 Pofut1 Nol4l Mapre1 Cbfa2t2 Rpl5-ps2 Map1lc3a Trp53inp2 Ncoa6 Gdf5 Gm14224 Dlgap4 4930405A21Rik Gm20412 Gm25129 Actr5
Mafb ENSMUSG00000087129 Ada Dbndd2 Wfdc10 Wfdc9 Zswim1 Ctsa Mmp9 Slc12a5 Ncoa5 Cdh22 Slc13a3 Stau1 Kcnb1 1110018N20Rik Ripor3 Gm14236 Pard6b Zfp217 Mims2 Rbm38 Gm20490 Pmepa1 Pmepa1os
Rab22a Ppp4r1l-ps Vapb Npepl1 Zfp971 Mtg2 Mir124a-3 ENSMUSG00000098051 Pcmtd2 Gm16685 Hey1 Pag1 Fabp9 Gm37389 ENSMUSG00000102834 Zfand1 E2f5 Dnajc5b Tnik Gm37353 ENSMUSG00000106096 Rps23-ps1 Slc25a31 Platr4 2400006E01Rik
Gm5103 Mgarp Rfxap Siah2 4930593A02Rik Gpr171 Sucnr1 Gm24382 Gm36985 ENSMUSG00000102564 ENSMUSG00000103905 Gm42568 Arl14 Nmd3 Pdgfc Lrba Arhgef11 ENSMUSG00000093230 Rhbg 1500004A13Rik Chrnb2 ENSMUSG00000105350 Npr1 S100a2 ENSMUSG00000105819
Ivl Gm43773 Cgn Gm15265 Tnfaip8l2 Gm37500 Hmgb1-ps5 Otud7b Gm22027 ENSMUSG00000064796 Terc Itga10 Gphr Gja5 Gm43073 Gm42819 Gm18982 ENSMUSG00000053957 Gm42682 Trim33 Gm25009 Slc16a1 Ppm1j Gm43329 ENSMUSG00000000562
Gm53046 Slc25a24 Gm19391 S1pr1 Gm9889 Cdc14a Lrrc39 Ptbp2 Pde5a Gm43011 Fam241a Elovl6 Gm35986 Egf Casp6 Hadh Ppa2 Gm43254 ENSMUSG00000105595 Bdh2 Dnajb14 Gm19708 Gm43724 4930519L02Rik Gm33651
Gm43616 Clca4b Clca2 Dnai3 Usp33 Rabggtb Gm43400 Gm26456 Lrrc7 Depdc1a Plag1 Gm11797 Tox Chd7 Ccne2 Gm11822 Gem Rbm12b1 Gm11823 Tmem64 Ttpa Bach2os Rragd Ube2j1 4933421O10Rik
Zfp292 Ubap2 Rpp25l Ccl27a Reck ENSMUSG00000093185 Anp32b Tgfbr1 Lexis1 Gm24177 Elp1 Abitram Tmem245 Mir3095 Ecpas ENSMUSG00000083979 Gm12529 Rnf183 Bspry Hdhd3 ENSMUSG00000082432 Psip1 Bnc2 Gm12551 Plin2
Gm13284 ENSMUSG00000052767 Jun 0610025J13Rik Gm12705 Alg6 Gm57839 Dhcr24 Gm12746 Ssbp3 4933424M12Rik Zyg11b Gm12951 Akr1a1 Slc6a9 Hyi Mpl Slc2a1 Gm12898 Ccdc30 Foxo6 Ctps1 Cited4 Ppt1 Mnmip1
Clspn Tlr12 Hpca Gm15906 Zbtb8a Ccdc28b Tmem39b Gm12967 ENSMUSG00000099322 Ptp4a2 Fabp3 ENSMUSG00000073752 Laptm5 Snora73b ENSMUSG00000096350 Gm12981 Gm24762 Tent5b ENSMUSG00000098693 Slc30a2 Ldlrap1 Gm12982 ENSMUSG00000085002 Nipal3 Pithd1
Sh2d5 Pink1 ENSMUSG00000098364 ENSMUSG00000087943 ENSMUSG00000092909 4930515B02Rik Padi2 Crocc Zfp268 Agtrap Ube4bos3 Ctnnbip1 Gm24381 Tmem201 Slc25a33 Gm13067 Gpr157 Per3 Thap3 Phf13 Gm13645 Plch2 Mmp23 Dvl1 Gm25982
Gm37090 Tnfrsf18 Mterf1b Rundc3b Gm42686 Abcb4 Crot ENSMUSG00000099209 Gm52805 Speer8-ps1 Kmt2e Tmub1 ENSMUSG00000105858 Asb10 Kmt2c Gm42450 Selenoi Slc35f6 Mir5625 Cad ENSMUSG00000088514 Yes1 ENSMUSG00000107277 Gm43851 Nsd2
Nat8l Mxd4 Fam193a Gm22847 Msantd1 Rgs12 ENSMUSG00000107307 Clnk Hs3st1 Gm7854 Gm42551 Fbxl5 Gm43182 Gm42555 Bst1 Gm43177 Gm42482 ENSMUSG00000106205 Gm43790 Bend4 ENSMUSG00000097840 ENSMUSG00000106832 Shisa3 ENSMUSG00000106947 Nipal1
Txk Gm43499 Gm6116 Clock Gm7467 Slc4a4 Cxcl5 Ereg Ppef2 Gm43147 Cfap299 Vamp9 Enoph1 Hpse Scpppq1 Thoc2l Lrrc8b Zfp644 Gm28039 Gm43592 Dgkq Fgfrl1 Zfp1007 Zfp932 ENSMUSG00000097863
Gm35315 Gm42595 Ulk1 ENSMUSG00000104576 2900026A02Rik Gm17122 Ssh1 Sppl3 Acads Unc119b Pop5 Pxn Drc10 Tpcn1 Rph3a ENSMUSG00000104872 Pptc7 Gm15842 Tmem120b Rhof Bcl7a ENSMUSG00000087336 Mir7647 Gm24840 Clip1
Gm43797 Ccdc92 Zfp664 Chchd2l2 Nupr2 Tpst1 Ndufa12-ps Gm43019 Castor2 Gm15627 Mir3965 Mettl27 Myl10 ENSMUSG00000087244 A430033K04Rik Prkar1b Micall2 Ttyh3 Amz1 Gna12 Card11 Ints15 Gm42501 Cyth3 Gm15708
Baiap2l1 Dmrt1i Cdk8 ENSMUSG00000087647 Katnal1 Gm43150 ENSMUSG00000106674 Gm52977 Casd1 ENSMUSG00000098525 ENSMUSG00000098567 ENSMUSG00000098874 ENSMUSG00000099244 ENSMUSG00000096721 Gm5989 Gm8950 ENSMUSG00000096522 Lrrc4 Impdh1 Nrf1 Rncr4 Gm13844 Mkln1 Mkln1os Akr1b8
Stra8 Hipk2 Or9a7 Moxd2 Trbv24 Gstk1 Epha1 Cul1 ENSMUSG00000052241 Zfp786 Gm5111 Gm45021 Aoc1 Fam221a Npy Pals2 Gsdme Spmip4 Hoxa4 Hoxa10 ENSMUSG00000098435 ENSMUSG00000098683 ENSMUSG00000098969 Gm24355 Adcyap1r1
Pyurf Vopp1 Gm25726 ENSMUSG00000107968 Ndnf Gm31520 Gm9728 Fabp1 Gm44186 St3gal5 Gcfc2 Pcgf1 Gm44287 Gm43588 Gm44416 Antxr1 Gm44414 Chchd6 Txnrd3 ENSMUSG00000087317 Tmf1 Gm20696 Eif4e3 Rybp Chl1
Irak2 Gm15083 Pparg Zfand4 Gm44103 Marchf8 Gm44957 Gm23527 Gm18485 Rasgef1a Csgalnact2 Wnt5b Slc6a12 Iqsec3 ENSMUSG00000107600 C1s2 Chd4 Mir7045 Rpl18-ps2 ENSMUSG00000098268 Clec12b 4933406J09Rik Fam234b Eps8 Gm7457
Etnk1 ENSMUSG00000072677 Kras Gm15706 ENSMUSG00000085658 Gm44270 ENSMUSG00000085355 ENSMUSG00000081126 Prkcg Pirb Pira13 ENSMUSG00000083309 ENSMUSG00000108761 Ppp6r1 Gm44878 Sbk2 Zfp583 Zik1 Gm45409 Inafm1 Gm44589 Strn4 Fkrp Dmwd Ceacam19
Gm16184 Zfp93 Gm5893 Zfp526 Hipk4 Map3k10 Fbxo27 Spred3 Kcnk6 Gm44954 Zfp82 Hspb6 Zbtb32 Ffar2 Cd22 Gm17077 ENSMUSG00000097750 Lsm14a ENSMUSG00000108732 Nudt19 Pdcd5 Dpy19l3 Zfp507 E130304I02Rik Pop4
Gm28453 Gm33989 Zfp141 Gm44646 Kash5 ENSMUSG00000084519 Bax Hsd17b14 Gm45486 Saa3 Tmem86a Gm45474 Gm45282 Fancf Chsy1 Gm44668 Igf1r Gm36633 1700011C11Rik ENSMUSG00000108427 Gm44738 Gm26729 Man2a2 Furin Gm44967
Arnt2 Ccdc83 Gm45201 Aqp11 Myo7a ENSMUSG00000097749 Capn5 Gm44975 Chrdl2 Pgm2l1 Gm34821 Plekhb1 P2ry2 Stard10 ENSMUSG00000110195 Folr2 Or51ac3 Or52z1 Or52d1 Dnhd1 Gm44773 1600010M07Rik Gm15994 Pde3b 4933406I18Rik
Gm45017 Syt17 Gde1 Mosmo ENSMUSG00000097343 ENSMUSG00000053081 Usp31 Sez6l2 Asphd1 Bcl7c Mir762 Ctf1 Ctf2 ENSMUSG00000108479 Bckdk ENSMUSG00000108381 Rgs10 Bub3 Gm10584 Oat 5830432E09Rik Mgmt Cfap46 Fuom Gatd1
Snora52 Ap2a2 Dusp8 ENSMUSG00000109958 Cd81 R74862 Arhgef18 Pex11g Mcemp1 Evi5l ENSMUSG00000095600 Gm44960 F10 Gm16350 Gm37844 BB014433 Defb52 Nek3 Thsd1 Polb Gm45237 Hgsnat Pomk Rnf170 Hook3
Gm45692 Saraf Gm45350 Lonrf1 AI429214 Vps37a Cnot7 Ccdc110 Ing2 ENSMUSG00000074357 4930518J21Rik Sh3rf1 Gm24580 Klhl2 Gm19170 Ints10 Gm25661 Zfp964 Pbx4 Crtc1 Klhl26 Uba52 Map1s Ankle1 Dda1
Nr3c2 ENSMUSG00000094594 Syce2 Rtbdn Best2 Trir Gm25506 Man2b1 ENSMUSG00000098434 Gm45504 ENSMUSG00000110524 Arl2bp Gm45854 ENSMUSG00000110661 Slc38a7 Tk2 Dync1li2 ENSMUSG00000110630 Gm33023 Hsf4 Elmo3 Slc9a5 ENSMUSG00000080021 Slc12a4 Dus2
Ddx28 Nqo1 Zfhx3 Phlpp2 Gm17344 Pdpr Bcar1 Tmem170 Necab2 Atp2c2 Meak7 Usp10 ENSMUSG00000092329 6430548M08Rik 1700016A09Rik Fbxo31 Slc7a5 ENSMUSG00000074052 Rnf166 Ctu2 Galnt2 Map10 Tarbp1 Gm31718 Gm32856
Gm17535 Mmp1a Mmp8 Mmp7 Ccdc82 Fut4 1700012B09Rik Qtrt1 Gm16853 1810064F22Rik Zfp599 Gm39307 ENSMUSG00000111673 ENSMUSG00000066771 Cdon ENSMUSG00000111189 Gm48710 Tbcel C2cd2l Bcl9l Scn2b Gm24646 Nxpe4 Zbtb16 Ttc12
Dixdc1 Layn Mir34b Mir34c Arhgap20os Fdx1 Ube2q2 Nrg4 Tmem266 Lingo1 Parp6 ENSMUSG00000111147 ENSMUSG00000111180 Smad6 ENSMUSG00000111092 Gm17749 Gm16073 Pclaf ENSMUSG00000089450 Vps13c Nedd4 Prtg Gm44503 Dnaaf4 ENSMUSG00000090001
Ddx43 ENSMUSG00000090724 ENSMUSG00000087052 Mto1 Gm17324 ENSMUSG00000088908 Irak1bp1 Sh3bgrl2 4930554C24Rik Gm36927 Tpbg Rwdd2a Pgm3 Gm28231 ENSMUSG00000094263 Mthfs Gm47409 Gm15493 Gm29395 Slc9a9 Rnf7 Zbtb38 Rbp2 ENSMUSG00000101287 Gm28586
Slc35g2 Gm38344 Gm28305 Twf2 Pcbp4 Gm28959 Gpr62 Mapkapk3 ENSMUSG00000102300 Gm23856 Rnf123 4930447F24Rik Dag1 Ip6k2 Pfkfb4 Gm38004 Setd2 Ccdc12 Gm42470 Prss46 Gm10030 ENSMUSG00000089718 Bcl2a1c Crtap Eomes
Golga4 Gorasp1 Ttc21a ENSMUSG00000111639 Cx3cr1 ENSMUSG00000111792 Gm47064 ENSMUSG00000110730 Gm17157 Trak1 Vipr1 Lyzl4 Sec22c Snrk Gm47136 Exosc7 Zdhhc3 Gm47185 Pim2 Slc35a2 Hdac6 B630019K06Rik Gm14524 AA414768 Gpr34
Kdm6a Araf Elk1 Zfp300 Pgrmc1 Nkrf Upf3b Tmem255a Aifm1 Firre Pabir2 Mospd1 Rtl8b Ints6l Slc9a6 Tmem185a ENSMUSG00000077309 Mtmr1 Fate1 Naa10 Dnase1l1 Plxna3 ENSMUSG00000015290 Slc10a3 Fam3a
Gk Gm23454 Zc4h2 Gm9051 Zmym3 Cxcr3 Phka1 Nap1l2 Atrx ENSMUSG00000081081 Cstf2 Mir7093 Nxf2 Radx Rbm41 Psmd10 Atg4a Mir652 Hsd17b10 Mageh1 9530051G07Rik Rragb Prdx4 Sms Eif1ax
Map3k15 Txlng Syap1

Transcription factor: Stat1 (signal transducer and activator of transcription 1)
